Organism: Homo sapiens
Source: Harmonizome dataset GO Molecular Function Annotations 2015
Set type: molecular function

Genes (91):
ANKRD1 ANKRD2 AR ATF2 ATF4 BBS1 BBS10 BBS2 BBS4 BBS5 BBS7 BEX1 BHLHE40 BHLHE41 CHD4 CREB1 CREBBP CTNNB1 DHX9 DMAP1 DUSP26 EGR2 EOMES EP300 ERCC1
ERCC4 GATA1 GATA6 GFI1B GSC GSK3B GTF2A2 HDAC1 HDAC2 HEY2 HIPK2 HNF4A ID4 IFI27 ISL1 JUN KDM1A KLF4 LDB1 LMO2 LPIN1 MAD2L2 MEF2A MIXL1 MKKS
MKX MTA1 MTA2 MTDH NCOR1 NEUROD1 NFATC1 NFE2L2 NHLH2 PITX2 POU1F1 PPARA RB1 RBBP8 RBPJ SETD3 SIN3A SMAD3 SMAD4 SP1 SPEN SPI1 SPOP STAT3 TAL1
TBP TBX20 TBX3 TBX6 TBXT TCERG1 TCF4 TCF7L2 TEAD3 TP53 TP53BP1 TTC8 WWP2 XBP1 ZFPM1 ZFPM2

Gene list: rna polymerase ii transcription factor binding
Interacting selectively and non-covalently with an RNA polymerase II transcription factor, any protein required to initiate or regulate transcription by RNA polymerase II. (Gene Ontology, GO_0001085)
Link: http://amigo.geneontology.org/amigo/term/GO:0001085
